Compounds and their targets, Probes & Drugs
Organism: Homo sapiens

calcitonin-(8-32) (salmon): CALCR (antagonist; biochemical pActivity 7.92); RAMP3 (antagonist; biochemical pActivity 7.92); RAMP1 (antagonist; biochemical pActivity 7.78)
AC187: CALCR (antagonist; biochemical pActivity 8.02); RAMP1 (antagonist; biochemical pActivity 8.02); RAMP3 (antagonist; biochemical pActivity 7.68)
CGNLSTCMLGTYTQDFNKFHTFPQTAIGVGAP-amide: CALCR (biochemical pActivity 5.61; cellular pActivity 7.37)
PD184496: CALCR (biochemical pActivity 6.76)
CGNLSTCBLGTYTQDFNKFHZYPQTAIGVGAP-amide: CALCR (biochemical pActivity 7.1; cellular pActivity 8.28)
PD184494: CALCR (biochemical pActivity 8.27; cellular pActivity 9.25)
PD184490: CALCR (biochemical pActivity 9.39; cellular pActivity 10.16)
PD184633: CALCR (biochemical pActivity 9.42; cellular pActivity 10.29)
PD184636: CALCR (biochemical pActivity 9.49; cellular pActivity 10.64)
PD184634: CALCR (biochemical pActivity 9.6; cellular pActivity 10.16)
CGNLSTCMLGTYTQDFNKPHTFPQTAIGVGAP-amide: CALCR (cellular pActivity 6.4)
davalintide: CALCRL (agonist; drug target)
compound 49 [PMID: 24405707]: CALCRL (antagonist; biochemical pActivity 10.52); RAMP1 (antagonist; biochemical pActivity 10.52)
MK-3207: CALCRL (antagonist; biochemical pActivity 10.68; cellular pActivity 10.68; drug target); CALCA (cellular pActivity 10.27); RAMP1 (cellular pActivity 10.66)
atogepant: CALCRL (antagonist; biochemical pActivity 10.82); RAMP1 (antagonist; biochemical pActivity 10.82)
UBROGEPANT: CALCRL (antagonist; biochemical pActivity 10.8; cellular pActivity 10.17); RAMP1 (antagonist; biochemical pActivity 10.8; cellular pActivity 10.17)
adrenomedullin-(22-52) (human): CALCRL (antagonist; biochemical pActivity 7.4); RAMP2 (antagonist; biochemical pActivity 7.4); RAMP3 (antagonist; biochemical pActivity 6.65)
TELCAGEPANT: CALCRL (antagonist; biochemical pActivity 9.1; cellular pActivity 8.44); RAMP1 (antagonist; biochemical pActivity 9.1; cellular pActivity 8.44); CALCA (biochemical pActivity 5.92; cellular pActivity 8.88)
PD134004: CALCRL (antagonist; biochemical pActivity 9.21); RAMP3 (antagonist; biochemical pActivity 9.21); RAMP1 (antagonist; biochemical pActivity 9.07)
BI 44370 TA: CALCRL (antagonist; biochemical pActivity 9.52; drug target); RAMP1 (biochemical pActivity 9.52)
FVPTDVGAFAF: CALCRL (biochemical pActivity 6.8); RAMP1 (cellular pActivity 7.5)
FVPTDVGPFAF: CALCRL (biochemical pActivity 7.54); RAMP1 (cellular pActivity 9.27)
ALPHA-CGRP (8-37) (HUMAN): CALCRL (biochemical pActivity 8.18); RAMP1 (biochemical pActivity 8.24)
VTHRLAGLLSRSGGVVKNNFVPTNVGSKAF-NH2: CALCRL (biochemical pActivity 8.97); RAMP3 (cellular pActivity 6.58); CALCA (cellular pActivity 8.33)
BIBP-5371: CALCRL (biochemical pActivity 9.85); RAMP1 (biochemical pActivity 9.85)
PD183724: CALCRL (cellular pActivity 6.97); RAMP3 (cellular pActivity 6.97); CALCA (biochemical pActivity 8.05; cellular pActivity 9.05)
FV-Hyp-TDVGPFAF: CALCRL (cellular pActivity 7.5); RAMP1 (cellular pActivity 7.5)
FVATDVGPFAF: CALCRL (cellular pActivity 7.84); RAMP1 (cellular pActivity 7.84)
Ac-WVTHRLAGLLSRSGGVVRKNFVPTDVGPFAF-NH2: CALCRL (cellular pActivity 7.93); RAMP3 (cellular pActivity 7.93); CALCA (cellular pActivity 9.96)
FVPTDVG-Tic-FAF-Tic: CALCRL (cellular pActivity 7.94); RAMP1 (cellular pActivity 7.94)
CGRP antagonist 1: CALCRL (cellular pActivity 8.24)
EPIMER A: CALCRL (cellular pActivity 8.45)
FV-Tic-TDVGPFAF: CALCRL (cellular pActivity 9.45); RAMP1 (cellular pActivity 9.45)
DIPHENYLMETHANE: CALM1 (biochemical pActivity 4.82)
TRIMETHYLLYSINE: CALM3 (inhibitor); CALM2 (inhibitor); CALM1 (inhibitor)
PD241202: CAMK2A (biochemical pActivity 4.22)
PD241865: CAMK2A (biochemical pActivity 4.92)
NCS-382: CAMK2A (biochemical pActivity 5.05; cellular pActivity 5.4)
PD020446: CAMK2A (biochemical pActivity 5.69)
PD241660: CAMK2A (biochemical pActivity 5.82); BLAIMP-1 (biochemical pActivity 4.46)
